microRNA set: CYB5A
Species: Homo sapiens
Database: miEAA, NPInter mature

microRNAs (8):
hsa-miR-133a-3p hsa-miR-133b hsa-miR-3161 hsa-miR-371a-3p hsa-miR-588 hsa-miR-633 hsa-miR-708-3p hsa-miR-9-5p
